MP_DECREASED_RENAL_TUBULE_APOPTOSIS
Mus musculus, MSigDB 2026.2.Mm, Mammalian Phenotype Ontology

decrease in the number of renal tubule cells undergoing programmed cell death

Exact source: MP:0011372

Members (8):
Smad3 Sh3yl1 Wdr83 Thbs1 Dapk1 Nox4 Parp1 Sostdc1
